# embryo

Organism: Rattus norvegicus
Source: TISSUES (Jensen lab), knowledge channel; confidence from 1 to 5
Aspect: BrendaTissueOBO

An animal in the early stages of growth and differentiation that are characterized by cleavage, the laying down of fundamental tissues, and the formation of primitive organs and organ systems; especially: the developing human individual from the time of implantation to the end of the eighth week after conception.

Genes annotated directly: confidence 4, UniProtKB-RC (12):
- B9d1 (B9 domain containing 1)
- B9d1-2
- Dbx1 (developing brain homeobox 1)
- Eif3c (eukaryotic translation initiation factor 3, subunit C)
- Eif5b-2
- Hsp90ab1 (heat shock protein 90 alpha family class B member 1)
- Rbbp8 (RB binding protein 8, endonuclease)
- Rbpms2 (RNA binding protein, mRNA processing factor 2)
- Smo (smoothened, frizzled class receptor)
- Sulf1 (sulfatase 1)
- Tp53 (tumor protein p53)
- Trpc2 (transient receptor potential cation channel subfamily C member 2)

Further genes annotated to more specific terms (15):
- Agrn (agrin)
- Alcam (activated leukocyte cell adhesion molecule)
- B3gat2 (beta-1,3-glucuronyltransferase 2)
- Bcl10 (BCL10, immune signaling adaptor)
- Cdon (cell adhesion associated, oncogene regulated)
- Ckb (creatine kinase B)
- Dbn1 (drebrin 1)
- Eno1 (enolase 1)
- Gjc1 (gap junction protein, gamma 1)
- Igf2bp1 (insulin-like growth factor 2 mRNA binding protein 1)
- Osgep (O-sialoglycoprotein endopeptidase)
- Psmb3 (proteasome 20S subunit beta 3)
- Shox2 (SHOX homeobox 2)
- Vdac1 (voltage-dependent anion channel 1)
- Vopp1 (VOPP1 WW domain binding protein)

Identifier: BTO:0000379
Parent terms: is a embryonic structure
Child terms with annotated genes: germ layer (1); pronephros (2); neural arch (1); embryonic fibroblast (1); embryonic brain (10)
